Gene set: TG(22:4(7Z,10Z,13Z,16Z)/24:1(15Z)/20:5(5Z,8Z,11Z,14Z,17Z))
Species: Homo sapiens
Database: Harmonizome dataset HMDB Metabolites of Enzymes
Link: http://www.hmdb.ca/metabolites/HMDB54771
Set type: metabolite
Association: protein-metabolite associations by manual literature curation
Measurement: association by literature curation

Genes (34):
APOA1, APOA4, APOA5, APOB, APOC3, APOE, CD36, CEL, CES1, CETP, CPT1A, CPT1B, CPT2, DGAT1, DGAT2, LIPA, LIPC, LIPE, LIPF, LIPG, LPL, MGLL, MOGAT1, MOGAT2, MOGAT3,
MTTP, P4HB, PLB1, PNLIP, PNLIPRP1, PNLIPRP2, PNPLA3, PNPLA4, SLC27A1
